# intellectual developmental disorder, autosomal recessive 34, with variant lissencephaly

Organism: Homo sapiens
Source: GenCC gene-disease validity submissions

Genes (1):
- CRADD (CARD and death domain containing adaptor protein): strong (autosomal recessive, Labcorp Genetics (formerly Invitae)) PMID:22279524 PMID:27773430; strong (autosomal recessive, G2P) PMID:22279524 PMID:27773430

Identifier: MONDO:0013785
